Organism: Xenopus tropicalis
Source: Alliance of Genome Resources disease annotations
Evidence codes: IEA electronic annotation

Associated genes (1):
- bloc1s6 (biogenesis of lysosomal organelles complex-1, subunit 6, pallidin): implicated via orthology, IEA based on BLOC1S6 (Hsa), Bloc1s6 (Mmu), Pldn (Dme)

Disease: Hermansky-Pudlak syndrome 9
A Hermansky-Pudlak syndrome that has material basis in homozygous mutation in the gene encoding palladin (BLOC1S6) on chromosome 15q21.
Identifier: DOID:0060547
Synonyms: HPS9
Parent terms: is a Hermansky-Pudlak syndrome
